Transcription factor: ZNF195 (zinc finger protein 195)
Species: Homo sapiens
Database: ChEA3 tissue library, brain
Content: genes co-expressed with the factor in samples of this tissue

Co-expressed genes (300):
F2RL3, LDHAL6CP, SHISAL2A, ZNF286A, SRSF3, TECRL, WTAP, RDH16, SRSF6, RP11-572P18.1, ADNP, CSNK1A1, LCLAT1, CYP1A2, SRSF10, PDE6A, PAFAH1B2, STMN1, C1orf56, MORF4L1, PARP15, ACTG1P17, NXNL2, DDX5, ETNK1,
ANKRD10, HTN1, AP002962.1, NHSL1, HRG, RP11-286N22.8, TMEM33, NPAP1, DELEC1, QTRT2, MDM4, AKR1B15, LINC02898, POTEC, ORC4, THOC2, DCLRE1C, RP11-153M7.3, IGDCC4, ZNF286B, EIF4E, MAPK1IP1L, MCOLN3, OCLN, TEX35,
RP11-460G11.2, CFAP69, ARID2, VNN3P, SLFN12L, ACSM2A, PATE4, REV3L, TOR1AIP2, PHF3, RP11-515E23.1, CNOT9, UBE2Q2P12, CAPZA1, REXO1L1P, FAM76A, LDHB, ZNF66, GSG1, LSM12, PPIL3, KLHL28, EFCAB3, CYSLTR1, GALR1,
KIR3DX1, TRAPPC3L, ALPK1, POGLUT1, MRPL42, LCOR, H3-3B, ALG10B, PPIP5K2, PHIP, TIGD1, TMEM236, KCNE1, DNAJB7, TPH2, TRA2A, ABCC9, MIER1, GBP4, ACSM2B, GCSAML, ADH4, TCF23, SKIL, EPPIN,
ZC3H11D, NUP107, THRAP3, HTRA4, PSMA2, FYB2, RP11-453N18.1, CTCFL, RP11-307A17.2, RP4-635E18.9, ARHGAP15, RP1-138B7.6, ZNF292, ACVR2A, CCDC122, AMD1P4, RBPJ, UGT2A1, DPYSL2, RP1-76C18.1, SLCO4C1, CEP95, INO80D, POU5F2, SLC5A1,
PRPF39, GTF2IP7, ASB4, RP11-500M8.7, EYA3, HCAR1, ANKLE1, IYD, BCL11A, ANKRD20A19P, HAT1, CEP162, RP11-646I6.3, MTPAP, MIDEAS, ZNF660, CABP4, SARNP, MARCKS, TIA1, INSL6, TLK1, CASP2, THUMPD1, MAP1B,
TTC39C, PRRG4, ZNF83, ERO1A, ZNF518B, ALG1L1P, C3orf70, PRDM7, ACOXL, ZNF662, ADRB3, PSMC6, TCAF2, NIBAN3, BAZ2B, ZNF562, EYS, SUCLG2P4, SEC14L6, UBE2W, DENND2C, TOB1, PDS5B, SNRPGP10, LCE2B,
PMS2P1, ADGRF1, CHP2, AC004076.7, NUDT19, CCAR1, IKZF3, OR4A14P, ZNF284, MMS22L, TSC22D2, TFF2, TMSB15A, LIX1, HSD17B2, STXBP4, PPP1CB, IZUMO2, SPATA6L, VTA1, KRT223P, TMEM154, MAP3K13, HYAL4, RP11-490K7.4,
TUT4, ZDHHC15, MDS2, ZNF674, GGT6, SRPRB, MLLT3, CLEC4E, TMPRSS11B, AC144530.1, WFDC11, PRPF40A, RANBP17, DYNAP, RP11-455G16.1, C4orf36, DERL2, PTBP2, S100PBP, LRRC74B, RPL7, RP11-749H20.3, DDX52, SOX4, PAN3,
HOXB13, RP11-386I23.1, NREP, SOX11, ATP8B3, ARF6, HPSE, SET, RP11-484L7.2, SLC7A9, NFIA, PSMA4, FOXG1, NECTIN4, ZNF644, RP5-1000K24.2, DAAM1, CRACR2A, TP53BP1, GSDMA, OLA1P3, ADAM24P, PTEN, IAH1, SREK1,
KCNK6, BZW1, PKD1L2, FCRL5, TMC2, OPHN1, KIF6, C18orf54, TUBA1A, AC023449.2, RP11-113D6.10, HMGN2, MRLN, TEX15, CENPK, NUP43, SLC30A7, PAPOLA, DCUN1D4, SRGAP2C, CTC-359D24.3, SDR42E1, FAM117B, DCUN1D1, ZNF969P,
HTN3, RO60, POGZ, SSU72L2, ATP6V1G1P7, SAR1A, LECT2, RP11-350E12.4, AEBP2, HELB, FER1L5, FAM110B, SUMO1, IFT81, PTGIS, CCND2, ZNF43, AC073464.4, TMEM41B, ADGRE2, CD300LD, ZNF780A, PER2, CDKAL1, CHD9
